# MP_INCREASED_CIRCULATING_INTERFERON_BETA_LEVEL

Organism: Mus musculus
Source: MSigDB 2026.2.Mm, Mammalian Phenotype Ontology

increase in the amount in the blood of one of the type I interferons produced by fibroblasts in response to stimulation by live or inactivated virus or by double-stranded RNA with antiviral, antiproliferative, and immunomodulating activity

Members (18):
Ube2s, Tmem268, Ddx46, Marchf2, Mmp9, Marchf5, Rnf122, Trim38, Irf9, Otud1, Wwp2, Usp21, Ccdc50, Rnf115, Snrnp40, Tmem106a, Lsm3, Usp49

Exact source: MP:0008575
